disco-r (disco-related)
Drosophila melanogaster, GTRD 18.06

Method: at least one ChIP-seq meta-cluster of the factor in the promoter, -1000 to +100 bp from the transcription start site

Bound genes (194):
Act5C Adck1 Adk2 alc Alg3 aralar1 Art3 aru asRNA:CR44512 asRNA:CR45928 Atat Atf3 BCAS2 bcd Boot CenG1A CG10413 CG10555 CG11151 CG11309 CG12194 CG12299 CG12643 CG1275 CG12929
CG12935 CG13390 CG13896 CG13921 CG14100 CG14762 CG14965 CG15390 CG15747 CG1607 CG1635 CG17294 CG1792 CG18622 CG1888 CG2930 CG2993 CG3009 CG31174 CG31431 CG31789 CG32115 CG32176 CG33169 CG33170
CG34126 CG3437 CG3552 CG3609 CG3698 CG4294 CG4338 CG44286 CG4496 CG5098 CG5757 CG6785 CG6966 CG7601 CG7632 CG7841 CG8079 CG8320 CG8353 CG8360 CG8372 CG8788 CG8892 CG9004 CG9147
chif CHMP2B Chro CIA30 Coq4 Cp190 CR15345 dnc DUBAI E23 eEF1gamma eIF1 eIF2Bbeta eIF6 Elp5 EMC6 Ent2 FBgn0086031 FBgn0260441 Fbw5 fok for frc gish Gprk2
gro Gs2 GstE13 Hr96 Hsp27 Hsp83 Kah l(1)G0320 lace lncRNA:CR31044 lncRNA:CR31840 lncRNA:CR42794 lncRNA:CR44810 lncRNA:CR44895 lncRNA:CR45643 lncRNA:CR45668 MED30 mir-4981 Mkk4 Mnat9 Mppe mrj mRpL23 mRpL41 mRpS10
mRpS23 mrt msn mtSSB Nacalpha Ns2 Nup37 nxf4 Obp99b PAPLA1 pds5 Pex11ab ph-p PNPase POSH Ptpmeg2 px Rbsn-5 rdgC Reph Rev1 Ripalpha RpL17 RpL23A RpL27A
RpL28 RpL31 RpL4 RpL7 RpL8 RpS10b RpS15Aa RpS16 RpS27 RpS28b sgll Shc sick SLIRP2 snoRNA:Me18S-C1831 snoRNA:Me28S-A774a snoRNA:Me28S-A774b snoRNA:Me28S-A982a snoRNA:Me28S-G2173 snoRNA:Me28S-G3255a snoRNA:Or-aca5 snoRNA:Or-CD11a snoRNA:Or-CD11b snoRNA:Or-CD11c snoRNA:Psi28S-1175a
snoRNA:Psi28S-1232 snoRNA:Psi28S-2949 sp3 Ssl1 swa tank Tcs5 Tmem18 Toll-7 TRAM Trmt6 Trp1 tzn Ugalt Uhg4 Vha16-5 yin yps Z600
